Structure: TL.ppp
Species: Caenorhabditis elegans
Database: WormBase anatomy annotations
Description: cell, which is the posterior descendent of TL.pp.
Identifier: WBbt:0007013
Parent terms: is a post-embryonic cell

Genes expressed here (1):
- ahr-1 (Aryl hydrocarbon receptor protein 1): WBPaper00013450
